Organism: Mus musculus
Source: Mouse Genome Informatics, Mammalian Phenotype annotations of single-gene genotypes

Genes whose perturbation gives this phenotype (2):
- Atp7a (ATPase, copper transporting, alpha polypeptide): Atp7a<Mo-ms>/Y
- Cp (ceruloplasmin): Cp<tm1Hrs>/Cp<tm1Hrs> PMID:10485908

Phenotype: decreased circulating ceruloplasmin level
decreased amount in the blood of any of ceruloplasmin, a ferroxidase enzyme
Identifier: MP:0012661
Parent terms: is a decreased ceruloplasmin level; is a decreased circulating protein level; is a abnormal circulating ceruloplasmin level
